Organism: Schizosaccharomyces pombe
Source: Gene Ontology annotations
Aspect: biological process
Evidence codes: IBA biological aspect of ancestor; IEA electronic annotation; IGI genetic interaction; IMP mutant phenotype; NAS non-traceable author statement

Genes annotated directly (10):
- crp79 (poly(A)-binding protein Crp79): involved in, IGI with nup184, rae1 PMID:12181330
- mex67 (nucleoporin Mex67): involved in, NAS PMID:14963046
- npp106 (nucleoporin Npp106): involved in, IGI with rae1 PMID:9372936
- nup184 (nucleoporin Nup184): involved in, IGI with rae1 PMID:10388805
- nup211 (nucleoporin nup211): involved in, IMP PMID:19557351; IBA
- nup85 (nucleoporin Nup85): involved in, IMP PMID:22240020; IBA
- nxt1: involved in, NAS PMID:14963046
- rae1 (nucleoporin Rae1): involved in, IGI with mmi1 PMID:29424342
- sac3 (nuclear export factor sac3): involved in, IEA; IBA
- tho3 (THO complex subunit Tho3): involved in, IEA; IBA

Genes annotated directly: involved in, IBA (8):
tho1 uap56 tho7 nup107 sac32 nup82 cbc2 alm1

Genes annotated directly: involved in, IEA (4):
- tho2 (THO complex subunit Tho2)
- dss1 (proteasome regulatory particle lid subunit Dss1)
- sus1 (SAGA complex deubiquitinating submodule subunit, TREX complex subunit Sus1)
- cbc1 (nuclear cap-binding complex large subunit)

Complexes and other annotated entities (1):
- MEX67-NXT1 mRNA nuclear export factor complex: involved in, NAS PMID:14963046

Further genes annotated to more specific terms (18):
- tho5 (THOC5-like protein)
- kap113 (karyopherin/importin beta family nuclear import signal receptor Kap113)
- dbp5 (ATP-dependent RNA helicase Dbp5)
- mep33 (translation machinery associated protein Mep33)
- nup97 (nuclear pore complex component nup97)
- hrb1
- mog1 (Ran GTPase-binding protein Mog1)
- nup131 (nucleoporin, WD repeat Nup131)
- mlo1 (RNA-binding protein mlo1)
- nup132 (nucleoporin, WD repeat Nup132)
- nup60 (nucleoporin Nup60)
- elf1 (AAA family ATPase Elf1)
- pci2 (TREX/TREX2 complex subunit Pci2)
- iws1 (transcription elongation factor complex subunit Iws1)
- gle1 (nucleoporin Gle1)
- nup120 (nucleoporin, WD repeat Nup120)
- tho4 (THO complex subunit)
- spi1 (Ran GTPase Spi1)

GO term: mRNA export from nucleus
The directed movement of mRNA from the nucleus to the cytoplasm.
Identifier: GO:0006406
Synonyms: mRNA export from cell nucleus; mRNA export out of nucleus; mRNA transport from nucleus to cytoplasm; mRNA-nucleus export
Parent terms: is a RNA export from nucleus; is a mRNA transport; part of gene expression
Child terms with annotated genes: poly(A)+ mRNA export from nucleus (29); mRNA export from nucleus in response to heat stress (2)
